Organism: Homo sapiens
Source: Harmonizome dataset PFOCR Pathway Figure Associations 2024
Set type: pathway
Association: protein-pathway associations extracted from figures in published literature
Measurement: association by literature curation

Genes (8):
PDPK1 PRLH PTEN RICTOR DDIT4 TSC2 TSC1 RHEB

Gene set: PMC3065765__F3
Iron in regulating the mTOR signaling pathway (Pathway Figure Optical Character Recognition, )
Study: PMC3065765
Link: https://pfocr.wikipathways.org/figures/PMC3065765__F3.html
